# autosomal recessive limb-girdle muscular dystrophy type 2Z

Organism: Homo sapiens
Source: Alliance of Genome Resources disease annotations
Evidence codes: IAGP association of genotype and phenotype

An autosomal recessive limb-girdle muscular dystrophy that is characterized by young-adult onset of slowly progressive proximal upper and lower limb muscle weakness and atrophy and that has material basis in homozygous mutation in the POGLUT1 gene on chromosome 3q13.

Associated genes (1):
- POGLUT1 (protein O-glucosyltransferase 1): implicated, IAGP

Identifier: DOID:0080762
Synonyms: AUTOSOMAL RECESSIVE LIMB-GIRDLE MUSCULAR DYSTROPHY TYPE 2R1; LGMD2Z; LGMDR21; LGMD type 2Z; limb-girdle muscular dystrophy 21; limb-girdle muscular dystrophy type 2Z
Parent terms: is a autosomal recessive limb-girdle muscular dystrophy
